Organism: Homo sapiens
Source: miEAA, miRPathDB GO Biological process mature

microRNAs (1):
- hsa-miR-9-3p

microRNA set: regulation of macrophage chemotaxis
